# ell

Organism: Homo sapiens
Source: Harmonizome dataset GeneRIF Biological Term Annotations
Set type: biological term
Association: gene-biological term associations from literature-supported statements describing functions of genes
Measurement: association by literature curation

elongation factor RNA polymerase II.  (NCBI Entrez Gene Database, 8178)

Genes (12):
- TFPT (TCF3 fusion partner)
- THBS1 (thrombospondin 1)
- POLR2A (RNA polymerase II subunit A)
- MIR365A (microRNA 365a)
- POLR2E (RNA polymerase II, I and III subunit E)
- EAF2 (ELL associated factor 2)
- MIR126 (microRNA 126)
- HIF1A (hypoxia inducible factor 1 subunit alpha)
- KMT2A (lysine methyltransferase 2A)
- CDK9 (cyclin dependent kinase 9)
- EAF1 (ELL associated factor 1)
- ELL (elongation factor for RNA polymerase II)
